Organism: Homo sapiens
Source: Rat Genome Database disease ontology annotations
Evidence codes: IAGP association of genotype and phenotype; ISS sequence or structural similarity

Genes annotated directly (3):
- NIPBL (NIPBL cohesin loading factor): IAGP from ClinVar PMID:25741868
- SMAP1 (small ArfGAP 1): IAGP from ClinVar PMID:25741868
- HNRNPU (heterogeneous nuclear ribonucleoprotein U): IAGP from ClinVar; IAGP from OMIM; IAGP from ClinVar PMID:16199547; 10 more

Disease: developmental and epileptic encephalopathy 54
A developmental and epileptic encephalopathy characterized by delayed psychomotor development, early-onset refractory seizures, and severe intellectual disability that has material basis in heterozygous mutation in the HNRNPU gene on chromosome 1q44.
Identifier: DOID:0080418
Synonyms: DEE54; early infantile epileptic encephalopathy 54; EIEE54
Parent terms: is a early infantile epileptic encephalopathy; is a autosomal dominant disease; is a developmental and epileptic encephalopathy
